Organism: Homo sapiens
Source: Harmonizome dataset GeneSigDB Published Gene Signatures
Set type: PubMedID
Association: gene-PubMedID associations by PubMedID of publication reporting gene signature
Measurement: association by data aggregation

Genes (85):
- AGO2 (argonaute RISC catalytic component 2)
- PANK2 (pantothenate kinase 2)
- RABGAP1 (RAB GTPase activating protein 1)
- KLF5 (KLF transcription factor 5)
- PAXBP1 (PAX3 and PAX7 binding protein 1)
- MAP4K4 (mitogen-activated protein kinase kinase kinase kinase 4)
- SOD2 (superoxide dismutase 2)
- KAT2B (lysine acetyltransferase 2B)
- APP (amyloid beta precursor protein)
- PGM2L1 (phosphoglucomutase 2 like 1)
- SPTBN1 (spectrin beta, non-erythrocytic 1)
- RPS6KC1 (ribosomal protein S6 kinase C1)
- SPP1 (secreted phosphoprotein 1)
- TNPO1 (transportin 1)
- TGFBR1 (transforming growth factor beta receptor 1)
- TOPBP1 (DNA topoisomerase II binding protein 1)
- HIPK3 (homeodomain interacting protein kinase 3)
- CDYL (chromodomain Y like)
- TCF7L2 (transcription factor 7 like 2)
- FRAT1 (FRAT regulator of Wnt signaling pathway 1)
- PLPP3 (phospholipid phosphatase 3)
- PDGFRA (platelet derived growth factor receptor alpha)
- SIX1 (SIX homeobox 1)
- MARCKS (myristoylated alanine rich protein kinase C substrate)
- CYP26B1 (cytochrome P450 family 26 subfamily B member 1)
- GRB10 (growth factor receptor bound protein 10)
- SCD (stearoyl-CoA desaturase)
- SYNJ2 (synaptojanin 2)
- TNFRSF9 (TNF receptor superfamily member 9)
- DLG5 (discs large MAGUK scaffold protein 5)
- AGO4 (argonaute RISC component 4)
- APOC1 (apolipoprotein C1)
- TTC3 (tetratricopeptide repeat domain 3)
- NEXN (nexilin F-actin binding protein)
- PABPN1 (poly(A) binding protein nuclear 1)
- FNBP1 (formin binding protein 1)
- RBAK (RB associated KRAB zinc finger)
- ACER3 (alkaline ceramidase 3)
- PHF13 (PHD finger protein 13)
- NPPB (natriuretic peptide B)
- HECA (HECA ribonucleoprotein granule regulator)
- SLC16A7 (solute carrier family 16 member 7)
- FAF2 (Fas associated factor family member 2)
- ZNF236 (zinc finger protein 236)
- ACTR10 (actin related protein 10)
- GOLGA2 (golgin A2)
- ASXL1 (ASXL transcriptional regulator 1)
- KLHDC2 (kelch domain containing 2)
- JADE2 (jade family PHD finger 2)
- ENAH (ENAH actin regulator)
- PRKRA (protein activator of interferon induced protein kinase EIF2AK2)
- ACVR1 (activin A receptor type 1)
- CAMSAP1 (calmodulin regulated spectrin associated protein 1)
- EDN1 (endothelin 1)
- AUTS2 (activator of transcription and developmental regulator AUTS2)
- A1CF (APOBEC1 complementation factor)
- POLG (DNA polymerase gamma, catalytic subunit)
- IRF2BP2 (interferon regulatory factor 2 binding protein 2)
- USP40 (ubiquitin specific peptidase 40)
- MAP2K4 (mitogen-activated protein kinase kinase 4)
- MFHAS1 (multifunctional ROCO family signaling regulator 1)
- FNDC3B (fibronectin type III domain containing 3B)
- CREBZF (CREB/ATF bZIP transcription factor)
- AKAP13 (A-kinase anchoring protein 13)
- ABCA1 (ATP binding cassette subfamily A member 1)
- UACA (uveal autoantigen with coiled-coil domains and ankyrin repeats)
- TNPO3 (transportin 3)
- PSMD1 (proteasome 26S subunit, non-ATPase 1)
- ZXDC (ZXD family zinc finger C)
- CDKN3 (cyclin dependent kinase inhibitor 3)
- EGFR (epidermal growth factor receptor)
- ZNF639 (zinc finger protein 639)
- SLC38A1 (solute carrier family 38 member 1)
- TENT4A (terminal nucleotidyltransferase 4A)
- ITGA9 (integrin subunit alpha 9)
- DKK3 (dickkopf Wnt signaling pathway inhibitor 3)
- SOCS7 (suppressor of cytokine signaling 7)
- SMAD6 (SMAD family member 6)
- FGFR3 (fibroblast growth factor receptor 3)
- DLG1 (discs large MAGUK scaffold protein 1)
- PUM1 (pumilio RNA binding family member 1)
- YWHAB (tyrosine 3-monooxygenase/tryptophan 5-monooxygenase activation protein beta)
- OSBPL10 (oxysterol binding protein like 10)
- KHDRBS1 (KH RNA binding domain containing, signal transduction associated 1)
- CEP350 (centrosomal protein 350)

Gene list: 18803589-Table2
Study: PMID:18803589
Link: http://genesigdb.org/genesigdb/signaturedetail.jsp?signatureId=18803589-Table2
